Organism: Homo sapiens
Source: miEAA, miRTarBase mature

microRNAs (1):
hsa-miR-218-5p

microRNA set: PRUNE1
